Disease: Borjeson-Forssman-Lehmann syndrome
Species: Xenopus tropicalis
Database: Alliance of Genome Resources disease annotations
Description: An X-linked disease that is characterized by intellectual disability, truncal obesity, seizures, hypogonadism, developmental delay, distinctive facial features, tapered fingers and short toes and has material basis in X-linked recessive inheritance of mutations in the PHF6 gene.
Identifier: DOID:0050681
Synonyms: BFLS; BORJ; Borjeson syndrome; intellectual deficiency-epilepsy-endocrine disorders syndrome; mental deficiency, epilepsy and endocrine disorders; mental retardation, epilepsy, and endocrine disorder
Parent terms: is a syndromic X-linked intellectual disability; is a X-linked recessive disease; is a epilepsy; is a hypogonadism; is a syndrome; is a Growth Disorders; is a obesity
Evidence codes: IEA electronic annotation

Associated genes (1):
- phf6 (PHD finger protein 6): implicated via orthology, IEA based on PHF6 (Hsa), Phf6 (Mmu)
